Organism: Mus musculus
Source: Enrichr library MGI Mammalian Phenotype 2017
Set type: genes associated with a phenotype

Genes (22):
- Abca1 (ATP-binding cassette, sub-family A member 1)
- Acd (adrenocortical dysplasia)
- Adam19 (ADAM metallopeptidase domain 19)
- Apoe (apolipoprotein E)
- Atg5 (autophagy related 5)
- Avpr1a (arginine vasopressin receptor 1A)
- Crh (corticotropin releasing hormone)
- Cyp11a1 (cytochrome P450, family 11, subfamily a, polypeptide 1)
- Erbb3 (erb-b2 receptor tyrosine kinase 3)
- Foxd1 (forkhead box D1)
- Kcne3 (potassium voltage-gated channel, Isk-related subfamily, gene 3)
- Kiss1 (KiSS-1 metastasis-suppressor)
- Lcat (lecithin cholesterol acyltransferase)
- Ldlr (low density lipoprotein receptor)
- Lipa (lipase A, lysosomal acid type)
- Nr3c1 (nuclear receptor subfamily 3, group C, member 1)
- Odad3 (outer dynein arm docking complex subunit 3)
- Pex7 (peroxisomal biogenesis factor 7)
- Ret (ret proto-oncogene)
- Scg5 (secretogranin V)
- Star (steroidogenic acute regulatory protein)
- Tlr2 (toll-like receptor 2)

Gene list: MP:0000639 abnormal adrenal gland morphology
